Organism: Arabidopsis thaliana
Source: AGRIS AtRegNet (part 3 of 5)

DAP-seq targets, PMID 27203113, continued:
AT3G29187, AT3G29220, AT3G29255, AT3G29260, AT3G29265, AT3G29270, AT3G29300, AT3G29420, AT3G29430, AT3G29431, AT3G29440, AT3G29470, AT3G29510, AT3G29520, AT3G29570, AT3G29595, AT3G29618, AT3G29620, AT3G29633, AT3G29634, AT3G29636, AT3G29638, AT3G29639, AT3G29680, AT3G29739,
AT3G29755, AT3G29771, AT3G29773, AT3G29774, AT3G29792, AT3G29796, AT3G29797, AT3G29820, AT3G29830, AT3G30110, AT3G30122, AT3G30147, AT3G30150, AT3G30170, AT3G30187, AT3G30211, AT3G30212, AT3G30214, AT3G30220, AT3G30230, AT3G30247, AT3G30250, AT3G30280, AT3G30335, AT3G30345,
AT3G30390, AT3G30391, AT3G30393, AT3G30405, AT3G30410, AT3G30416, AT3G30455, AT3G30456, AT3G30510, AT3G30520, AT3G30580, AT3G30640, AT3G30685, AT3G30690, AT3G30700, AT3G30703, AT3G30705, AT3G30708, AT3G30711, AT3G30718, AT3G30724, AT3G30742, AT3G30803, AT3G30819, AT3G30837,
AT3G30841, AT3G30848, AT3G30859, AT3G30867, AT3G30875, AT3G30885, AT3G31310, AT3G31320, AT3G31365, AT3G31367, AT3G31370, AT3G31420, AT3G31440, AT3G31450, AT3G31910, AT3G31915, AT3G31960, AT3G32023, AT3G32035, AT3G32036, AT3G32040, AT3G32047, AT3G32115, AT3G32130, AT3G32160,
AT3G32180, AT3G32387, AT3G32389, AT3G32445, AT3G32475, AT3G32894, AT3G32904, AT3G32914, AT3G32917, AT3G32925, AT3G32940, AT3G32975, AT3G32980, AT3G33005, AT3G33055, AT3G33058, AT3G33080, AT3G33163, AT3G33172, AT3G33187, AT3G33565, AT3G39230, AT3G41345, AT3G41761, AT3G41979,
AT3G42090, AT3G42130, AT3G42140, AT3G42148, AT3G42160, AT3G42178, AT3G42203, AT3G42220, AT3G42251, AT3G42255, AT3G42316, AT3G42320, AT3G42390, AT3G42535, AT3G42542, AT3G42545, AT3G42550, AT3G42553, AT3G42570, AT3G42590, AT3G42626, AT3G42680, AT3G42712, AT3G42717, AT3G42727,
AT3G42792, AT3G42796, AT3G42803, AT3G42806, AT3G42830, AT3G42836, AT3G42850, AT3G42860, AT3G42940, AT3G42970, AT3G42990, AT3G43095, AT3G43110, AT3G43123, AT3G43128, AT3G43170, AT3G43220, AT3G43250, AT3G43260, AT3G43270, AT3G43291, AT3G43352, AT3G43358, AT3G43402, AT3G43410,
AT3G43431, AT3G43432, AT3G43436, AT3G43442, AT3G43444, AT3G43450, AT3G43490, AT3G43500, AT3G43521, AT3G43540, AT3G43546, AT3G43550, AT3G43571, AT3G43573, AT3G43575, AT3G43610, AT3G43620, AT3G43623, AT3G43635, AT3G43690, AT3G43710, AT3G43715, AT3G43722, AT3G43730, AT3G43740,
AT3G43750, AT3G43780, AT3G43826, AT3G43832, AT3G43833, AT3G43850, AT3G43870, AT3G43880, AT3G43890, AT3G43900, AT3G43960, AT3G43980, AT3G43990, AT3G44010, AT3G44070, AT3G44080, AT3G44090, AT3G44091, AT3G44093, AT3G44100, AT3G44150, AT3G44160, AT3G44171, AT3G44220, AT3G44230,
AT3G44245, AT3G44274, AT3G44280, AT3G44330, AT3G44370, AT3G44390, AT3G44400, AT3G44410, AT3G44440, AT3G44450, AT3G44510, AT3G44605, AT3G44610, AT3G44630, AT3G44690, AT3G44704, AT3G44705, AT3G44716, AT3G44717, AT3G44755, AT3G44780, AT3G44783, AT3G44800, AT3G44820, AT3G44830,
AT3G44840, AT3G44935, AT3G44940, AT3G44950, AT3G44955, AT3G44960, AT3G44970, AT3G44980, AT3G45080, AT3G45093, AT3G45120, AT3G45160, AT3G45210, AT3G45230, AT3G45242, AT3G45248, AT3G45252, AT3G45256, AT3G45275, AT3G45285, AT3G45330, AT3G45390, AT3G45400, AT3G45430, AT3G45460,
AT3G45490, AT3G45540, AT3G45550, AT3G45555, AT3G45570, AT3G45730, AT3G45750, AT3G45760, AT3G45775, AT3G45810, AT3G45820, AT3G45851, AT3G45990, AT3G46086, AT3G46110, AT3G46190, AT3G46240, AT3G46250, AT3G46270, AT3G46280, AT3G46300, AT3G46320, AT3G46350, AT3G46360, AT3G46420,
AT3G46480, AT3G46570, AT3G46585, AT3G46690, AT3G46700, AT3G46720, AT3G46810, AT3G46875, AT3G46904, AT3G46990, AT3G47030, AT3G47070, AT3G47120, AT3G47130, AT3G47140, AT3G47200, AT3G47210, AT3G47342, AT3G47370, AT3G47380, AT3G47400, AT3G47490, AT3G47510, AT3G47570, AT3G47590,
AT3G47610, AT3G47630, AT3G47800, AT3G47875, AT3G47890, AT3G47965, AT3G48030, AT3G48060, AT3G48180, AT3G48185, AT3G48195, AT3G48208, AT3G48220, AT3G48230, AT3G48235, AT3G48275, AT3G48344, AT3G48370, AT3G48380, AT3G48390, AT3G48410, AT3G48420, AT3G48440, AT3G48480, AT3G48510,
AT3G48515, AT3G48540, AT3G48550, AT3G48710, AT3G48760, AT3G48840, AT3G48940, AT3G48960, AT3G48970, AT3G48980, AT3G49030, AT3G49060, AT3G49100, AT3G49115, AT3G49142, AT3G49150, AT3G49210, AT3G49220, AT3G49230, AT3G49270, AT3G49300, AT3G49307, AT3G49330, AT3G49340, AT3G49350,
AT3G49400, AT3G49440, AT3G49450, AT3G49480, AT3G49520, AT3G49610, AT3G49640, AT3G49650, AT3G49720, AT3G49744, AT3G49790, AT3G49796, AT3G49800, AT3G49810, AT3G49820, AT3G49930, AT3G49950, AT3G49960, AT3G50020, AT3G50040, AT3G50123, AT3G50130, AT3G50180, AT3G50200, AT3G50301,
AT3G50320, AT3G50337, AT3G50350, AT3G50376, AT3G50380, AT3G50400, AT3G50505, AT3G50520, AT3G50610, AT3G50620, AT3G50640, AT3G50651, AT3G50665, AT3G50695, AT3G50720, AT3G50730, AT3G50755, AT3G50780, AT3G50800, AT3G50808, AT3G50810, AT3G50845, AT3G50880, AT3G50910, AT3G50940,
AT3G51057, AT3G51070, AT3G51075, AT3G51130, AT3G51140, AT3G51180, AT3G51190, AT3G51210, AT3G51290, AT3G51320, AT3G51340, AT3G51350, AT3G51370, AT3G51470, AT3G51620, AT3G51632, AT3G51670, AT3G51720, AT3G51750, AT3G51870, AT3G51950, AT3G52055, AT3G52220, AT3G52250, AT3G52260,
AT3G52285, AT3G52360, AT3G52440, AT3G52460, AT3G52470, AT3G52480, AT3G52490, AT3G52500, AT3G52510, AT3G52520, AT3G52527, AT3G52561, AT3G52580, AT3G52640, AT3G52700, AT3G52710, AT3G52740, AT3G52800, AT3G52870, AT3G52900, AT3G52905, AT3G52920, AT3G53010, AT3G53065, AT3G53070,
AT3G53170, AT3G53190, AT3G53380, AT3G53490, AT3G53550, AT3G53690, AT3G53890, AT3G53950, AT3G54000, AT3G54040, AT3G54070, AT3G54080, AT3G54120, AT3G54160, AT3G54200, AT3G54270, AT3G54290, AT3G54360, AT3G54390, AT3G54410, AT3G54440, AT3G54500, AT3G54550, AT3G54570, AT3G54630,
AT3G54680, AT3G54740, AT3G54750, AT3G54760, AT3G54780, AT3G54790, AT3G54804, AT3G54830, AT3G54925, AT3G54940, AT3G55020, AT3G55050, AT3G55070, AT3G55080, AT3G55240, AT3G55410, AT3G55420, AT3G55430, AT3G55470, AT3G55540, AT3G55550, AT3G55566, AT3G55650, AT3G55677, AT3G55720,
AT3G55780, AT3G55860, AT3G55890, AT3G55930, AT3G55940, AT3G55960, AT3G56050, AT3G56230, AT3G56250, AT3G56275, AT3G56277, AT3G56370, AT3G56390, AT3G56408, AT3G56430, AT3G56480, AT3G56520, AT3G56540, AT3G56570, AT3G56720, AT3G56730, AT3G56760, AT3G56770, AT3G56810, AT3G56870,
AT3G56880, AT3G56930, AT3G57000, AT3G57010, AT3G57030, AT3G57120, AT3G57160, AT3G57200, AT3G57210, AT3G57250, AT3G57280, AT3G57310, AT3G57340, AT3G57400, AT3G57450, AT3G57460, AT3G57470, AT3G57500, AT3G57590, AT3G57600, AT3G57640, AT3G57680, AT3G57710, AT3G57780, AT3G57785,
AT3G57800, AT3G57820, AT3G57880, AT3G57930, AT3G57950, AT3G57958, AT3G58000, AT3G58020, AT3G58030, AT3G58035, AT3G58050, AT3G58060, AT3G58080, AT3G58140, AT3G58210, AT3G58230, AT3G58240, AT3G58290, AT3G58310, AT3G58320, AT3G58330, AT3G58420, AT3G58470, AT3G58560, AT3G58590,
AT3G58600, AT3G58610, AT3G58630, AT3G58660, AT3G58670, AT3G58720, AT3G58730, AT3G58760, AT3G58770, AT3G58800, AT3G58877, AT3G58880, AT3G58920, AT3G59040, AT3G59068, AT3G59070, AT3G59110, AT3G59150, AT3G59200, AT3G59210, AT3G59230, AT3G59260, AT3G59300, AT3G59310, AT3G59320,
AT3G59340, AT3G59350, AT3G59370, AT3G59430, AT3G59440, AT3G59450, AT3G59460, AT3G59570, AT3G59580, AT3G59590, AT3G59610, AT3G59620, AT3G59640, AT3G59650, AT3G59660, AT3G59670, AT3G59680, AT3G59720, AT3G59730, AT3G59740, AT3G59750, AT3G59765, AT3G59800, AT3G59880, AT3G59926,
AT3G59930, AT3G60080, AT3G60110, AT3G60200, AT3G60238, AT3G60286, AT3G60310, AT3G60320, AT3G60340, AT3G60450, AT3G60490, AT3G60510, AT3G60520, AT3G60580, AT3G60590, AT3G60610, AT3G60680, AT3G60690, AT3G60730, AT3G60800, AT3G60910, AT3G60920, AT3G60960, AT3G60980, AT3G61020,
AT3G61111, AT3G61160, AT3G61270, AT3G61280, AT3G61310, AT3G61330, AT3G61389, AT3G61410, AT3G61490, AT3G61610, AT3G61660, AT3G61670, AT3G61690, AT3G61700, AT3G61723, AT3G61763, AT3G61790, AT3G61820, AT3G61898, AT3G61900, AT3G61920, AT3G61930, AT3G61947, AT3G61950, AT3G61960,
AT3G61962, AT3G62010, AT3G62040, AT3G62050, AT3G62070, AT3G62080, AT3G62120, AT3G62200, AT3G62260, AT3G62270, AT3G62336, AT3G62380, AT3G62400, AT3G62422, AT3G62460, AT3G62490, AT3G62529, AT3G62560, AT3G62790, AT3G62820, AT3G62840, AT3G62870, AT3G62900, AT3G62930, AT3G62960,
AT3G62970, AT3G62988, AT3G63006, AT3G63020, AT3G63050, AT3G63052, AT3G63070, AT3G63230, AT3G63233, AT3G63240, AT3G63320, AT3G63340, AT3G63360, AT3G63450, AT3G63460, AT3G66652, AT3G66654, AT4G00130, AT4G00160, AT4G00165, AT4G00200, AT4G00250, AT4G00270, AT4G00305, AT4G00320,
AT4G00350, AT4G00530, AT4G00780, AT4G00840, AT4G00872, AT4G00880, AT4G00893, AT4G00910, AT4G00920, AT4G00940, AT4G00960, AT4G00975, AT4G00985, AT4G01000, AT4G01020, AT4G01090, AT4G01130, AT4G01150, AT4G01180, AT4G01290, AT4G01330, AT4G01410, AT4G01455, AT4G01460, AT4G01490,
AT4G01505, AT4G01516, AT4G01533, AT4G01590, AT4G01600, AT4G01671, AT4G01735, AT4G01780, AT4G01895, AT4G01960, AT4G01985, AT4G01990, AT4G02005, AT4G02010, AT4G02055, AT4G02090, AT4G02100, AT4G02120, AT4G02170, AT4G02180, AT4G02200, AT4G02210, AT4G02325, AT4G02340, AT4G02370,
AT4G02410, AT4G02425, AT4G02450, AT4G02465, AT4G02480, AT4G02482, AT4G02540, AT4G02610, AT4G02620, AT4G02660, AT4G02690, AT4G02715, AT4G02733, AT4G02800, AT4G02830, AT4G02860, AT4G02910, AT4G02930, AT4G02940, AT4G03010, AT4G03030, AT4G03063, AT4G03090, AT4G03120, AT4G03140,
AT4G03200, AT4G03230, AT4G03260, AT4G03290, AT4G03364, AT4G03370, AT4G03376, AT4G03420, AT4G03460, AT4G03490, AT4G03565, AT4G03566, AT4G03590, AT4G03610, AT4G03635, AT4G03695, AT4G03810, AT4G03813, AT4G03816, AT4G03823, AT4G03824, AT4G03827, AT4G03920, AT4G03923, AT4G03926,
AT4G03950, AT4G04000, AT4G04180, AT4G04200, AT4G04255, AT4G04260, AT4G04290, AT4G04293, AT4G04313, AT4G04315, AT4G04320, AT4G04340, AT4G04375, AT4G04390, AT4G04408, AT4G04423, AT4G04460, AT4G04525, AT4G04547, AT4G04580, AT4G04600, AT4G04601, AT4G04614, AT4G04630, AT4G04632,
AT4G04650, AT4G04655, AT4G04670, AT4G04680, AT4G04730, AT4G04745, AT4G04750, AT4G04925, AT4G04953, AT4G04957, AT4G04960, AT4G04972, AT4G05018, AT4G05030, AT4G05080, AT4G05160, AT4G05170, AT4G05260, AT4G05400, AT4G05497, AT4G05550, AT4G05575, AT4G05595, AT4G05620, AT4G06474,
AT4G06477, AT4G06489, AT4G06491, AT4G06493, AT4G06508, AT4G06525, AT4G06529, AT4G06530, AT4G06536, AT4G06537, AT4G06548, AT4G06553, AT4G06557, AT4G06565, AT4G06569, AT4G06571, AT4G06572, AT4G06595, AT4G06599, AT4G06600, AT4G06636, AT4G06641, AT4G06646, AT4G06676, AT4G06688,
AT4G06700, AT4G06748, AT4G06752, AT4G07031, AT4G07330, AT4G07336, AT4G07390, AT4G07408, AT4G07430, AT4G07460, AT4G07515, AT4G07521, AT4G07524, AT4G07540, AT4G07550, AT4G07583, AT4G07666, AT4G07675, AT4G07693, AT4G07696, AT4G07706, AT4G07720, AT4G07747, AT4G07770, AT4G07786,
AT4G07790, AT4G07795, AT4G07800, AT4G07825, AT4G07850, AT4G07869, AT4G07890, AT4G07915, AT4G07932, AT4G07933, AT4G07940, AT4G07950, AT4G07967, AT4G07970, AT4G07990, AT4G08022, AT4G08035, AT4G08039, AT4G08053, AT4G08056, AT4G08071, AT4G08072, AT4G08090, AT4G08092, AT4G08115,
AT4G08134, AT4G08136, AT4G08145, AT4G08151, AT4G08160, AT4G08170, AT4G08176, AT4G08190, AT4G08230, AT4G08275, AT4G08280, AT4G08310, AT4G08340, AT4G08345, AT4G08347, AT4G08360, AT4G08395, AT4G08406, AT4G08410, AT4G08430, AT4G08450, AT4G08455, AT4G08460, AT4G08490, AT4G08510,
AT4G08530, AT4G08540, AT4G08550, AT4G08555, AT4G08570, AT4G08593, AT4G08630, AT4G08640, AT4G08645, AT4G08650, AT4G08690, AT4G08691, AT4G08692, AT4G08695, AT4G08730, AT4G08750, AT4G08760, AT4G08765, AT4G08790, AT4G08800, AT4G08820, AT4G08860, AT4G08868, AT4G08869, AT4G08872,
AT4G08875, AT4G08876, AT4G08910, AT4G08945, AT4G08960, AT4G08967, AT4G08990, AT4G09070, AT4G09090, AT4G09130, AT4G09146, AT4G09150, AT4G09160, AT4G09170, AT4G09300, AT4G09340, AT4G09360, AT4G09432, AT4G09440, AT4G09462, AT4G09500, AT4G09530, AT4G09540, AT4G09580, AT4G09587,
AT4G09640, AT4G09644, AT4G09647, AT4G09660, AT4G09700, AT4G09770, AT4G09860, AT4G09870, AT4G09875, AT4G09880, AT4G09890, AT4G09950, AT4G09965, AT4G10030, AT4G10050, AT4G10060, AT4G10140, AT4G10150, AT4G10170, AT4G10190, AT4G10200, AT4G10201, AT4G10220, AT4G10260, AT4G10265,
AT4G10270, AT4G10290, AT4G10360, AT4G10370, AT4G10390, AT4G10414, AT4G10440, AT4G10480, AT4G10490, AT4G10500, AT4G10507, AT4G10613, AT4G10630, AT4G10650, AT4G10655, AT4G10680, AT4G10695, AT4G10730, AT4G10845, AT4G11030, AT4G11040, AT4G11120, AT4G11160, AT4G11170, AT4G11175,
AT4G11190, AT4G11200, AT4G11210, AT4G11211, AT4G11230, AT4G11290, AT4G11300, AT4G11310, AT4G11320, AT4G11393, AT4G11400, AT4G11440, AT4G11450, AT4G11560, AT4G11570, AT4G11630, AT4G11655, AT4G11680, AT4G11750, AT4G11790, AT4G11810, AT4G11876, AT4G11910, AT4G11940, AT4G11950,
AT4G11990, AT4G12050, AT4G12060, AT4G12090, AT4G12100, AT4G12115, AT4G12130, AT4G12140, AT4G12190, AT4G12240, AT4G12260, AT4G12275, AT4G12280, AT4G12290, AT4G12360, AT4G12405, AT4G12410, AT4G12423, AT4G12432, AT4G12450, AT4G12490, AT4G12500, AT4G12510, AT4G12520, AT4G12540,
AT4G12580, AT4G12640, AT4G12690, AT4G12740, AT4G12750, AT4G12790, AT4G12810, AT4G12820, AT4G12830, AT4G12840, AT4G12850, AT4G12900, AT4G12917, AT4G12950, AT4G12980, AT4G13030, AT4G13040, AT4G13050, AT4G13100, AT4G13120, AT4G13150, AT4G13160, AT4G13200, AT4G13210, AT4G13215,
AT4G13263, AT4G13264, AT4G13266, AT4G13330, AT4G13360, AT4G13400, AT4G13450, AT4G13455, AT4G13470, AT4G13500, AT4G13505, AT4G13530, AT4G13580, AT4G13590, AT4G13600, AT4G13615, AT4G13620, AT4G13650, AT4G13690, AT4G13710, AT4G13720, AT4G13960, AT4G13990, AT4G13992, AT4G14020,
AT4G14060, AT4G14096, AT4G14160, AT4G14165, AT4G14200, AT4G14250, AT4G14290, AT4G14301, AT4G14305, AT4G14330, AT4G14345, AT4G14350, AT4G14358, AT4G14370, AT4G14380, AT4G14420, AT4G14450, AT4G14470, AT4G14530, AT4G14548, AT4G14615, AT4G14620, AT4G14622, AT4G14650, AT4G14661,
AT4G14730, AT4G14740, AT4G14743, AT4G14746, AT4G14780, AT4G14819, AT4G14820, AT4G14900, AT4G14920, AT4G14980, AT4G14990, AT4G15020, AT4G15050, AT4G15053, AT4G15061, AT4G15080, AT4G15120, AT4G15140, AT4G15160, AT4G15240, AT4G15242, AT4G15270, AT4G15390, AT4G15420, AT4G15430,
AT4G15590, AT4G15610, AT4G15620, AT4G15630, AT4G15640, AT4G15650, AT4G15660, AT4G15670, AT4G15680, AT4G15690, AT4G15700, AT4G15715, AT4G15720, AT4G15730, AT4G15830, AT4G15840, AT4G15953, AT4G15970, AT4G15975, AT4G16008, AT4G16024, AT4G16040, AT4G16050, AT4G16090, AT4G16105,
AT4G16140, AT4G16141, AT4G16146, AT4G16162, AT4G16165, AT4G16180, AT4G16230, AT4G16240, AT4G16330, AT4G16380, AT4G16410, AT4G16444, AT4G16447, AT4G16451, AT4G16490, AT4G16500, AT4G16540, AT4G16560, AT4G16563, AT4G16580, AT4G16650, AT4G16670, AT4G16720, AT4G16745, AT4G16748,
AT4G16750, AT4G16765, AT4G16770, AT4G16790, AT4G16800, AT4G16807, AT4G16830, AT4G16850, AT4G16935, AT4G17070, AT4G17100, AT4G17140, AT4G17150, AT4G17240, AT4G17250, AT4G17310, AT4G17350, AT4G17360, AT4G17370, AT4G17390, AT4G17410, AT4G17420, AT4G17565, AT4G17580, AT4G17590,
AT4G17620, AT4G17660, AT4G17670, AT4G17690, AT4G17700, AT4G17720, AT4G17765, AT4G17780, AT4G17800, AT4G17810, AT4G17900, AT4G17908, AT4G17915, AT4G17940, AT4G17960, AT4G17990, AT4G17998, AT4G18030, AT4G18070, AT4G18150, AT4G18180, AT4G18220, AT4G18250, AT4G18260, AT4G18280,
AT4G18282, AT4G18335, AT4G18340, AT4G18380, AT4G18422, AT4G18425, AT4G18460, AT4G18500, AT4G18530, AT4G18630, AT4G18660, AT4G18810, AT4G18815, AT4G18840, AT4G18850, AT4G18870, AT4G18900, AT4G18950, AT4G18975, AT4G19060, AT4G19112, AT4G19150, AT4G19160, AT4G19180, AT4G19200,
AT4G19220, AT4G19360, AT4G19380, AT4G19400, AT4G19410, AT4G19420, AT4G19430, AT4G19440, AT4G19460, AT4G19500, AT4G19510, AT4G19520, AT4G19530, AT4G19570, AT4G19590, AT4G19620, AT4G19670, AT4G19730, AT4G19740, AT4G19750, AT4G19760, AT4G19780, AT4G19829, AT4G19925, AT4G19940,
AT4G19950, AT4G19970, AT4G20040, AT4G20095, AT4G20160, AT4G20180, AT4G20190, AT4G20200, AT4G20210, AT4G20230, AT4G20290, AT4G20310, AT4G20320, AT4G20350, AT4G20430, AT4G20730, AT4G20760, AT4G20770, AT4G20790, AT4G20800, AT4G20830, AT4G20840, AT4G20930, AT4G20970, AT4G21020,
AT4G21060, AT4G21065, AT4G21110, AT4G21140, AT4G21213, AT4G21215, AT4G21216, AT4G21240, AT4G21310, AT4G21360, AT4G21420, AT4G21437, AT4G21500, AT4G21605, AT4G21660, AT4G21740, AT4G21745, AT4G21880, AT4G21895, AT4G21902, AT4G21910, AT4G21920, AT4G21970, AT4G22020, AT4G22060,
AT4G22120, AT4G22160, AT4G22170, AT4G22190, AT4G22212, AT4G22217, AT4G22250, AT4G22290, AT4G22310, AT4G22320, AT4G22430, AT4G22440, AT4G22485, AT4G22490, AT4G22513, AT4G22520, AT4G22545, AT4G22580, AT4G22592, AT4G22730, AT4G22758, AT4G22770, AT4G22785, AT4G22790, AT4G22810,
AT4G22860, AT4G22900, AT4G22960, AT4G22980, AT4G22990, AT4G23000, AT4G23040, AT4G23110, AT4G23120, AT4G23340, AT4G23350, AT4G23370, AT4G23380, AT4G23390, AT4G23432, AT4G23440, AT4G23520, AT4G23530, AT4G23580, AT4G23610, AT4G23670, AT4G23680, AT4G23720, AT4G23740, AT4G23770,
AT4G23840, AT4G23860, AT4G23870, AT4G23895, AT4G23970, AT4G24015, AT4G24025, AT4G24030, AT4G24050, AT4G24060, AT4G24110, AT4G24175, AT4G24231, AT4G24310, AT4G24420, AT4G24430, AT4G24550, AT4G24565, AT4G24590, AT4G24610, AT4G24700, AT4G24710, AT4G24780, AT4G24790, AT4G24840,
AT4G24860, AT4G24910, AT4G25030, AT4G25160, AT4G25170, AT4G25225, AT4G25315, AT4G25330, AT4G25400, AT4G25410, AT4G25433, AT4G25435, AT4G25610, AT4G25620, AT4G25690, AT4G25710, AT4G25790, AT4G25870, AT4G25885, AT4G25980, AT4G26020, AT4G26040, AT4G26060, AT4G26095, AT4G26120,
AT4G26130, AT4G26190, AT4G26210, AT4G26385, AT4G26483, AT4G26490, AT4G26540, AT4G26550, AT4G26620, AT4G26630, AT4G26660, AT4G26675, AT4G26701, AT4G26710, AT4G26830, AT4G26910, AT4G26940, AT4G26950, AT4G26980, AT4G26990, AT4G27220, AT4G27240, AT4G27250, AT4G27300, AT4G27340,
AT4G27350, AT4G27415, AT4G27435, AT4G27450, AT4G27480, AT4G27510, AT4G27560, AT4G27590, AT4G27595, AT4G27657, AT4G27660, AT4G27740, AT4G27870, AT4G27890, AT4G27900, AT4G27980, AT4G28005, AT4G28100, AT4G28140, AT4G28150, AT4G28290, AT4G28300, AT4G28330, AT4G28397, AT4G28400,
AT4G28430, AT4G28564, AT4G28650, AT4G28690, AT4G28703, AT4G28775, AT4G28800, AT4G28811, AT4G28815, AT4G28840, AT4G28940, AT4G29000, AT4G29020, AT4G29035, AT4G29070, AT4G29090, AT4G29100, AT4G29103, AT4G29200, AT4G29240, AT4G29360, AT4G29370, AT4G29450, AT4G29520, AT4G29550,
AT4G29560, AT4G29620, AT4G29630, AT4G29640, AT4G29650, AT4G29654, AT4G29680, AT4G29710, AT4G29780, AT4G29790, AT4G29920, AT4G29930, AT4G29950, AT4G29980, AT4G30020, AT4G30040, AT4G30090, AT4G30150, AT4G30170, AT4G30180, AT4G30250, AT4G30310, AT4G30320, AT4G30330, AT4G30350,
AT4G30400, AT4G30410, AT4G30460, AT4G30470, AT4G30500, AT4G30600, AT4G30670, AT4G30770, AT4G30940, AT4G30970, AT4G30990, AT4G31000, AT4G31010, AT4G31030, AT4G31060, AT4G31100, AT4G31115, AT4G31136, AT4G31140, AT4G31240, AT4G31260, AT4G31280, AT4G31290, AT4G31320, AT4G31330,
AT4G31351, AT4G31360, AT4G31410, AT4G31440, AT4G31450, AT4G31460, AT4G31620, AT4G31640, AT4G31660, AT4G31740, AT4G31880, AT4G31930, AT4G32000, AT4G32020, AT4G32030, AT4G32105, AT4G32110, AT4G32140, AT4G32160, AT4G32175, AT4G32190, AT4G32272, AT4G32290, AT4G32295, AT4G32330,
AT4G32340, AT4G32350, AT4G32378, AT4G32440, AT4G32470, AT4G32475, AT4G32480, AT4G32510, AT4G32530, AT4G32600, AT4G32620, AT4G32670, AT4G32700, AT4G32780, AT4G32785, AT4G32790, AT4G32800, AT4G32820, AT4G32860, AT4G32920, AT4G32990, AT4G33060, AT4G33070, AT4G33080, AT4G33110,
AT4G33130, AT4G33145, AT4G33150, AT4G33160, AT4G33170, AT4G33230, AT4G33380, AT4G33420, AT4G33440, AT4G33590, AT4G33690, AT4G33700, AT4G33740, AT4G33760, AT4G33780, AT4G33800, AT4G33830, AT4G33840, AT4G33870, AT4G33890, AT4G33900, AT4G33960, AT4G33985, AT4G34090, AT4G34140,
AT4G34220, AT4G34272, AT4G34380, AT4G34400, AT4G34480, AT4G34500, AT4G34540, AT4G34555, AT4G34560, AT4G34588, AT4G34600, AT4G34630, AT4G34690, AT4G34750, AT4G34760, AT4G34770, AT4G34881, AT4G34950, AT4G34975, AT4G35070, AT4G35110, AT4G35120, AT4G35165, AT4G35240, AT4G35270,
AT4G35295, AT4G35335, AT4G35360, AT4G35370, AT4G35380, AT4G35510, AT4G35530, AT4G35610, AT4G35720, AT4G35725, AT4G35733, AT4G35750, AT4G35810, AT4G35850, AT4G35940, AT4G35985, AT4G35987, AT4G36032, AT4G36052, AT4G36150, AT4G36170, AT4G36230, AT4G36270, AT4G36370, AT4G36430,
AT4G36440, AT4G36460, AT4G36470, AT4G36520, AT4G36530, AT4G36550, AT4G36560, AT4G36580, AT4G36590, AT4G36600, AT4G36640, AT4G36750, AT4G36790, AT4G36840, AT4G36850, AT4G36860, AT4G36925, AT4G36945, AT4G36960, AT4G36970, AT4G36988, AT4G37022, AT4G37030, AT4G37080, AT4G37095,
AT4G37100, AT4G37110, AT4G37180, AT4G37220, AT4G37235, AT4G37240, AT4G37250, AT4G37280, AT4G37290, AT4G37380, AT4G37432, AT4G37440, AT4G37510, AT4G37520, AT4G37530, AT4G37550, AT4G37553, AT4G37570, AT4G37608, AT4G37660, AT4G37690, AT4G37820, AT4G37850, AT4G37860, AT4G37900,
AT4G37950, AT4G38030, AT4G38050, AT4G38070, AT4G38200, AT4G38340, AT4G38480, AT4G38520, AT4G38660, AT4G38670, AT4G38760, AT4G38790, AT4G38810, AT4G38825, AT4G38950, AT4G38980, AT4G39020, AT4G39040, AT4G39170, AT4G39190, AT4G39195, AT4G39240, AT4G39270, AT4G39280, AT4G39345,
AT4G39360, AT4G39380, AT4G39420, AT4G39600, AT4G39630, AT4G39672, AT4G39675, AT4G39690, AT4G39700, AT4G39720, AT4G39750, AT4G39753, AT4G39760, AT4G39780, AT4G39795, AT4G39810, AT4G39830, AT4G39840, AT4G39860, AT4G39870, AT4G39900, AT4G39952, AT4G39970, AT4G39985, AT4G40011,
AT4G40042, AT4G40045, AT4G40050, AT4G40080, AT5G01010, AT5G01020, AT5G01030, AT5G01050, AT5G01110, AT5G01140, AT5G01170, AT5G01175, AT5G01200, AT5G01210, AT5G01225, AT5G01230, AT5G01250, AT5G01260, AT5G01320, AT5G01350, AT5G01365, AT5G01380, AT5G01430, AT5G01445, AT5G01660,
AT5G01700, AT5G01715, AT5G01720, AT5G01732, AT5G01740, AT5G01849, AT5G01881, AT5G01890, AT5G01990, AT5G02050, AT5G02220, AT5G02330, AT5G02385, AT5G02430, AT5G02435, AT5G02440, AT5G02460, AT5G02480, AT5G02550, AT5G02570, AT5G02580, AT5G02590, AT5G02730, AT5G02760, AT5G02890,
AT5G02910, AT5G02920, AT5G02930, AT5G02950, AT5G02960, AT5G03020, AT5G03110, AT5G03130, AT5G03180, AT5G03230, AT5G03250, AT5G03310, AT5G03320, AT5G03330, AT5G03380, AT5G03390, AT5G03400, AT5G03430, AT5G03460, AT5G03495, AT5G03580, AT5G03590, AT5G03600, AT5G03610, AT5G03620,
AT5G03640, AT5G03660, AT5G03668, AT5G03750, AT5G03775, AT5G03795, AT5G03830, AT5G03850, AT5G03870, AT5G03880, AT5G03900, AT5G03905, AT5G03990, AT5G04045, AT5G04080, AT5G04120, AT5G04210, AT5G04267, AT5G04310, AT5G04350, AT5G04460, AT5G04480, AT5G04550, AT5G04650, AT5G04680,
AT5G04730, AT5G04780, AT5G04860, AT5G04880, AT5G04885, AT5G04980, AT5G05010, AT5G05090, AT5G05130, AT5G05140, AT5G05190, AT5G05230, AT5G05310, AT5G05350, AT5G05365, AT5G05420, AT5G05570, AT5G05650, AT5G05657, AT5G05670, AT5G05790, AT5G05795, AT5G05820, AT5G05830, AT5G05840,
AT5G05965, AT5G06010, AT5G06043, AT5G06110, AT5G06125, AT5G06180, AT5G06260, AT5G06330, AT5G06350, AT5G06360, AT5G06370, AT5G06380, AT5G06400, AT5G06470, AT5G06480, AT5G06490, AT5G06560, AT5G06570, AT5G06610, AT5G06670, AT5G06685, AT5G06700, AT5G06730, AT5G06750, AT5G06790,
AT5G06805, AT5G06810, AT5G06970, AT5G07040, AT5G07152, AT5G07215, AT5G07260, AT5G07310, AT5G07322, AT5G07330, AT5G07360, AT5G07400, AT5G07410, AT5G07475, AT5G07490, AT5G07580, AT5G07620, AT5G07640, AT5G07650, AT5G07685, AT5G07710, AT5G07740, AT5G07790, AT5G07800, AT5G07810,
AT5G07940, AT5G07970, AT5G07980, AT5G08010, AT5G08075, AT5G08139, AT5G08180, AT5G08220, AT5G08230, AT5G08240, AT5G08350, AT5G08360, AT5G08390, AT5G08430, AT5G08440, AT5G08450, AT5G08460, AT5G08480, AT5G08500, AT5G08505, AT5G08520, AT5G08540, AT5G08650, AT5G08660, AT5G08670,
AT5G09340, AT5G09345, AT5G09430, AT5G09445, AT5G09450, AT5G09460, AT5G09461, AT5G09462, AT5G09463, AT5G09620, AT5G09630, AT5G09720, AT5G09755, AT5G09770, AT5G09780, AT5G09800, AT5G09850, AT5G09876, AT5G09960, AT5G10020, AT5G10040, AT5G10110, AT5G10130, AT5G10160, AT5G10235

Transcription factor: DOF2.4 (AT2G37590)
